Distal Renal Tubular Acidosis, with Normal Red Cell Morphology
Rattus norvegicus, Rat Genome Database disease ontology annotations

Identifier: DOID:9001003
Parent terms: is a Distal Renal Tubular Acidosis
Evidence codes: ISO sequence orthology

Genes annotated directly (1):
- Slc4a1 (solute carrier family 4 member 1 (Diego blood group)): ISO from ClinVar
